Disease: Delayed Hypersensitivity
Species: Mus musculus
Database: Rat Genome Database disease ontology annotations
Description: An increased reactivity to specific antigens mediated not by antibodies but by cells.
Identifier: DOID:9002605
Synonyms: Delayed Hypersensitivities; Tuberculin-Type Hypersensitivities; Tuberculin Type Hypersensitivity; Type IV Hypersensitivities; Type IV Hypersensitivity
Parent terms: is a allergic disease
Child terms with annotated genes: Fanconi-like syndrome (2); allergic contact dermatitis (204)
Evidence codes: IDA direct assay; IMP mutant phenotype; ISO sequence orthology

Genes annotated directly (15):
- Alb (albumin): ISO from CTD PMID:19376187
- Anxa1 (annexin A1): IMP PMID:23267026
- Ccl2 (C-C motif chemokine ligand 2): ISO PMID:8774140
- Ccr1 (C-C motif chemokine receptor 1): ISO PMID:16493073
- Cd40 (CD40 antigen): IMP PMID:15210767
- Ctss (cathepsin S): ISO PMID:16631730
- Cxcr3 (C-X-C motif chemokine receptor 3): ISO PMID:15884054
- Fgf2 (fibroblast growth factor 2): ISO PMID:16507899
- Gata3 (GATA binding protein 3): ISO PMID:16336837
- H2-Aa (histocompatibility 2, class II antigen A, alpha): ISO PMID:9834080
- H2-Ab1 (histocompatibility 2, class II antigen A, beta 1): ISO PMID:9834080
- Icam1 (intercellular adhesion molecule 1): IMP PMID:8093459
- Ifng (interferon gamma): IMP PMID:3139020
- Il13 (interleukin 13): treatment, IDA PMID:19951958
- Il17a (interleukin 17A): ISO PMID:19373578

Further genes annotated to more specific terms (200):
Abca6, Actl9, Adam17, Ahr, Aicda, Apoe, Armc9, Artn, Asrgl1, Atp1a2, Bcl2, Bdnf, Bmp6, C3, Cacna1d, Calcrl, Card11, Casp8, Ccdc39, Ccdc80, Ccl11, Ccl17, Ccl19, Ccl20, Ccl22,
Ccl24, Ccl26, Ccl27a, Ccl5, Ccr2, Ccr3, Ccr5, Cd36, Cd3d, Cdk13, Cdsn, Cic, Cidec, Cish, Cldn1, Cldn23, Cma1, Cntn3, Col6a5, Crem, Ctla4, Ctsc, Ctse, Cul4b, Cx3cl1,
Cx3cr1, Cxcl10, Cxcl2, Cyp1a1, Cyp4f39, Dnah11, Dock8, Ear1, Emb, Emsy, Ep300, Ets2, F13a1, F2, Fas, Fcgr3, Fgl2, Flg, Flt1, Fyb1, Gabbr1, Glb1, Grk2, Gstm1, Gstp1,
Gstt1, Havcr1, Hnmt, Hsd11b1, Hydin, Ifi30, Ifnl3, Igsf6, Il10, Il13ra1, Il13ra2, Il17f, Il18, Il18bp, Il1a, Il1b, Il2, Il21r, Il23a, Il25, Il2ra, Il31, Il33, Il4, Il4ra,
Il5, Il6, Ipcef1, Itgam, Jam2, Jam3, Kcnj11, Kdr, Kmo, Lrba, Mapk8, Mbl2, Mc1r, Meox1, Mir155, Mir21a, Mki67, Mmp3, Mmp9, Mrc1, Ms4a2, Mxd1, Naa15, Nampt, Nat1,
Nat2, Ncf4, Nfe2l2, Nfkbia, Nfkbiz, Ngf, Ngfr, Ninj1, Nlrc4, Nod1, Npsr1, Ntrk1, Numa1, Ogg1, Osmr, Ovol1, Pcdh1, Pdcd10, Phf11d, Phlda1, Pim1, Plat, Plcb1, Pmm2, Pole,
Ppara, Ppia, Prdx4, Pstpip1, Qpct, Rab32, Relb, Rgs1, Rnase2a, S100a8, Sat1, Sele, Selp, Setx, Sharpin, Shoc2, Slc11a1, Slc2a3, Slc6a1, Slc7a5, Slx1b, Slx4, Socs1, Socs2, Spink5,
Spp1, St6gal1, Stac, Stat6, Tap2, Tgfb1, Timd4, Tlr2, Tlr4, Tlr7, Tlr8, Tmem79, Tmsb10, Tnf, Tnfaip6, Tnfrsf13b, Traf3ip2, Trio, Trpv3, Tslp, Upp1, Vdr, Vegfa, Vnn1, Wasl
